# negative regulation of adenylate cyclase-activating G protein-coupled receptor signaling pathway (GO:0106072)

Organism: Mus musculus
Source: miEAA, GO Annotations indirect mature

microRNAs (16):
mmu-miR-17-5p, mmu-miR-19b-3p, mmu-miR-30e-5p, mmu-miR-329-3p, mmu-miR-339-3p, mmu-miR-34b-5p, mmu-miR-362-3p, mmu-miR-362-5p, mmu-miR-425-5p, mmu-miR-466d-5p, mmu-miR-466i-3p, mmu-miR-466i-5p, mmu-miR-466k, mmu-miR-466l-5p, mmu-miR-574-5p, mmu-miR-7b-5p
